# chromatin organization

Organism: Arabidopsis thaliana
Source: Gene Ontology annotations
Aspect: biological process
Further genes annotated only to more specific terms: 411
Evidence codes: IBA biological aspect of ancestor; IDA direct assay; IEA electronic annotation; IEP expression pattern; IGI genetic interaction; IMP mutant phenotype; IPI physical interaction; TAS traceable author statement

The assembly or remodeling of chromatin composed of DNA complexed with histones, other associated proteins, and sometimes RNA.

Genes annotated directly (17):
- ARP4 (actin-related protein 4): acts upstream of or within, TAS PMID:12609034
- ARP7 (actin-related protein 7): acts upstream of or within, TAS PMID:12609034
- AT1G05970 (RNA-binding (RRM/RBD/RNP motifs) family protein): involved in, IMP PMID:28808009; IBA
- AT3G49840 (transmembrane protein (DUF2215)): acts upstream of or within, IGI with AT1G28760, AT3G49840, AT5G67610 PMID:34822788 | involved in, IBA
- AT3G57060 (binding protein): involved in, IMP PMID:23929493
- AT4G15890 (binding protein): involved in, IMP PMID:23929493
- AT4G32820 (Tetratricopeptide repeat (TPR)-like superfamily protein): involved in, IEA; IBA
- CKA1 (casein kinase alpha 1): acts upstream of or within, IDA PMID:22487192; IEP PMID:22487192
- CKA2 (casein kinase II, alpha chain 2): acts upstream of or within, IDA PMID:22487192; IEP PMID:22487192
- CKA3 (Protein kinase superfamily protein): acts upstream of or within, IDA PMID:22487192; IEP PMID:22487192
- CRY2 (cryptochrome 2): acts upstream of or within, IMP PMID:20935177
- ESC (Putative AT-hook DNA-binding family protein): acts upstream of or within, IMP PMID:17971039
- FAS1 (chromatin assembly factor-1 (FASCIATA1) (FAS1)): acts upstream of or within, IDA PMID:16980538
- ING1 (RING/FYVE/PHD zinc finger superfamily protein): involved in, IBA; IEA
- PHYB (phytochrome B): acts upstream of or within, IMP PMID:20935177
- TFL2 (uncharacterized protein): acts upstream of or within, IMP PMID:16244868 | involved in, IEA
- VIM1 (Zinc finger (C3HC4-type RING finger) family protein): acts upstream of or within, IPI with UniProtKB:Q93YF5 PMID:17892444

Genes annotated directly: involved in, IEA (32):
- AL1 (alfin-like 1)
- AL7 (alfin-like 7)
- ASF1B (anti- silencing function 1b)
- AT1G02740 (MRG family protein)
- AT1G43770 (RING/FYVE/PHD zinc finger superfamily protein)
- AT1G77620 (P-loop containing nucleoside triphosphate hydrolases superfamily protein)
- AT2G36720 (Acyl-CoA N-acyltransferase with RING/FYVE/PHD-type zinc finger domain-containing protein)
- AT2G37520 (Acyl-CoA N-acyltransferase with RING/FYVE/PHD-type zinc finger domain-containing protein)
- AT3G48710 (DEK domain-containing chromatin associated protein)
- AT3G53680 (Acyl-CoA N-acyltransferase with RING/FYVE/PHD-type zinc finger domain-containing protein)
- AT4G16810 (VEFS-Box of polycomb protein)
- AT4G17850 (uncharacterized protein)
- AT4G26630 (DEK domain-containing chromatin associated protein)
- AT4G37280 (MRG family protein)
- AT5G08005 (flavonoid protein)
- AT5G55660 (DEK domain-containing chromatin associated protein)
- AT5G61090 (Polynucleotidyl transferase, ribonuclease H-like superfamily protein)
- AT5G61100 (uncharacterized protein)
- AT5G61110 (zinc ion binding protein)
- AT5G61120 (zinc ion-binding protein)
- AT5G63550 (DEK domain-containing chromatin associated protein)
- ATRAD17 (RADIATION SENSITIVE 17)
- ELF9 (RNA binding (RRM/RBD/RNP motifs) family protein)
- EMF2 (VEFS-Box of polycomb protein)
- FIS2 (VEFS-Box of polycomb protein)
- HAG2 (histone acetyltransferase of the GNAT family 2)
- HIRA (histone chaperone HIRA-like protein)
- PTM (PHD type transcription factor with transmembrane domain protein (PTM))
- SDG25 (SET domain protein 25)
- SGA2 (ASF1 like histone chaperone)
- TSK (tetratricopeptide repeat (TPR)-containing protein)
- VRN2 (VEFS-Box of polycomb protein)

Genes annotated directly: involved in, IBA (20):
AT1G08170, AT1G16690, AT1G21610, AT1G77310, AT2G28720, AT2G37470, AT3G09480, AT3G53650, AT5G02570, AT5G04670, ATRX, HTB1, HTB11, HTB2, HTB4, HTB9, ING2, NERD, VIP5, XCT

Identifier: GO:0006325
Synonyms: chromatin organisation; establishment of chromatin architecture; establishment or maintenance of chromatin architecture
Parent terms: is a cellular component organization
Child terms with annotated genes: nucleosome assembly (36); DNA replication-dependent chromatin assembly (4); chromatin remodeling (428); CENP-A containing chromatin assembly (6); heterochromatin organization (120); chromatin looping (1); nucleolar chromatin organization (1)
